Phenotype: resistance to chemicals: decreased (D-1,4-dithiothreitol)
Species: Saccharomyces cerevisiae S288C
Database: Saccharomyces Genome Database phenotype annotations
Parent terms: is a resistance to chemicals: decreased

Genes whose perturbation gives this phenotype (1):
- SCS3 (fatty acyl-CoA diphosphatase): null, classical genetics PMID:22927826
